Organism: Homo sapiens
Source: Rat Genome Database disease ontology annotations
Evidence codes: IAGP association of genotype and phenotype; ISS sequence or structural similarity

Genes annotated directly (2):
- SERPINA12 (serpin family A member 12): IAGP from ClinVar PMID:32247861
- SLURP1 (secreted LY6/PLAUR domain containing 1): IAGP from ClinVar; IAGP from OMIM; IAGP from ClinVar PMID:11285253; 5 more

Disease: mal de Meleda
A palmoplantar keratosis characterized by autosomal recessive inheritance of symmetric palmoplantar hyperkeratosis that progressively extends to the dorsal surfaces of hands and feet and ichthyotic changes elsewhere that has material basis in homozygous mutation in the SLURP1 gene on chromosome 8q24.
Identifier: DOID:0060862
Synonyms: ACROERYTHROKERATODERMA; hereditary palmoplantar keratoderma, Gamborg-Nielsen type; keratosis palmoplantaris transgrediens of Siemens; MDM; Meleda disease; palmoplantar keratoderma, Gamborg-Nielsen type
Parent terms: is a autosomal recessive disease; is a palmoplantar keratosis
